# IRAK4-IN-28

Organism: Homo sapiens
Source: Probes & Drugs

Targets (8):
- IRAK3 (interleukin 1 receptor associated kinase 3): biochemical pActivity 7.03; cellular pActivity 7.57
- CLK2 (CDC like kinase 2): cellular pActivity 8.3
- CLK1 (CDC like kinase 1): cellular pActivity 7.3
- IRAK2 (interleukin 1 receptor associated kinase 2): biochemical pActivity 6.77
- CLK4 (CDC like kinase 4): cellular pActivity 8.1
- IRAK1 (interleukin 1 receptor associated kinase 1): inhibitor; biochemical pActivity 7.39; cellular pActivity 6.82
- IRAK4 (interleukin 1 receptor associated kinase 4): inhibitor; biochemical pActivity 8.35; cellular pActivity 7.79
- HASPIN (histone H3 associated protein kinase): cellular pActivity 8.4
